Phenotype: Alzheimer disease
Species: Homo sapiens
Database: Human Phenotype Ontology gene annotations
Description: A degenerative disease of the brain characterized by the insidious onset of dementia. Impairment of memory, judgment, attention span, and problem solving skills are followed by severe apraxia and a global loss of cognitive abilities. The condition primarily occurs after age 60, and is marked pathologically by severe cortical atrophy and the triad of senile plaques, neurofibrillary tangles, and neuropil threads.
Identifier: HP:0002511
Synonyms: Late-onset form of familial Alzheimer disease
Parent terms: is a Morphological central nervous system abnormality

Genes with this phenotype in their diseases (9):
- ABCA7 (ATP binding cassette subfamily A member 7): Alzheimer disease 9 (OMIM:608907)
- PSEN1 (presenilin 1): Alzheimer disease 3 (OMIM:607822)
- MPO (myeloperoxidase): Alzheimer disease type 1 (OMIM:104300)
- APOE (apolipoprotein E): Alzheimer disease 4 (OMIM:606889, 2/3); Alzheimer disease 3 (OMIM:607822); Alzheimer disease 2 (OMIM:104310)
- TREM2 (triggering receptor expressed on myeloid cells 2): Alzheimer disease 17 (OMIM:615080)
- PLAU (plasminogen activator, urokinase): Alzheimer disease type 1 (OMIM:104300)
- CACNA1G (calcium voltage-gated channel subunit alpha1 G): Spinocerebellar ataxia type 42 (ORPHA:458803, occasional)
- APP (amyloid beta precursor protein): Alzheimer disease type 1 (OMIM:104300)
- PSEN2 (presenilin 2): Alzheimer disease 4 (OMIM:606889, 2/3)
